# ABpl

Organism: Caenorhabditis elegans
Source: WormBase anatomy annotations

embryonic cell

Genes expressed here (14):
- plp-1 (Transcriptional activator plp-1): WBPaper00032400
- scc-1 (Sister chromatid cohesion protein 1): WBPaper00005937
- mom-2 (Protein mom-2): WBPaper00050597
- ten-1 (EGF-like domain-containing protein;Teneurin-1;Tox-GHH domain-containing protein): WBPaper00025239
- ftt-2 (14-3-3 domain-containing protein;14-3-3-like protein 2): WBPaper00002793
- gld-1 (Female germline-specific tumor suppressor gld-1): WBPaper00002610
- apx-1 (Anterior pharynx in excess protein 1;Delta-like protein;EGF-like domain-containing protein): WBPaper00002479
- inx-3 (Innexin-3): WBPaper00005835
- glp-1 (glp-1/Notch intracellular domain): WBPaper00001941
- hcp-3 (Histone H3-like centromeric protein hcp-3): uncertain, WBPaper00005281
- mes-3 (Polycomb protein mes-3): WBPaper00005019
- sun-1 (Sun domain-containing protein 1): WBPaper00006526
- mrg-1 (Mortality factor related protein 1): WBPaper00028985
- nhr-2 (Nuclear hormone receptor family member nhr-2): WBPaper00002779

Identifier: WBbt:0006571
Parent terms: is a embryonic cell
